Convulsions benign familial infantile 1
Homo sapiens, Enrichr library Rare Diseases GeneRIF Gene Lists

Set type: genes associated with a disease
Resource: https://www.ncbi.nlm.nih.gov/gene/about-generif

Genes (11):
- SCN2A (sodium voltage-gated channel alpha subunit 2)
- SCN8A (sodium voltage-gated channel alpha subunit 8)
- LGI4 (leucine rich repeat LGI family member 4)
- SCN1B (sodium voltage-gated channel beta subunit 1)
- SCN3A (sodium voltage-gated channel alpha subunit 3)
- KCNQ3 (potassium voltage-gated channel subfamily Q member 3)
- ATP1A2 (ATPase Na+/K+ transporting subunit alpha 2)
- KCNQ2 (potassium voltage-gated channel subfamily Q member 2)
- ATP5IF1 (ATP synthase inhibitory factor subunit 1)
- CLIC4 (CLIC family member 4)
- PRRT2 (proline rich transmembrane protein 2)
